Organism: Homo sapiens
Source: Enrichr library Rare Diseases GeneRIF Gene Lists
Set type: genes associated with a disease
Resource: https://www.ncbi.nlm.nih.gov/gene/about-generif

Genes (92):
MME, NCAM1, AKR1B10, NFIB, MAPK3, NFKB1, PIK3CA, KLK14, LGALS3, KLK10, EGFR, BCL2, PCNA, ERBB2, KIT, DEFA4, MAPK1, TNFSF10, IGF2BP3, BTBD7, BUB1, SKA1, PLAU, GPX1, CTNNBIP1,
CDH1, MCM3, MIF, MCM2, GJA1, MIR17HG, L1CAM, SERPINB5, CDKN2A, MIR320A, WIF1, TWIST1, KRT7, HOXB9, SOX4, LEF1, KLK8, PLAG1, SDC1, STAG2, SOX10, ALCAM, TERT, TP53, KRT15,
KLK13, GATA3, MIR155, ITGB1, PLIN1, ID1, ITGB4, NNMT, CYLD, DEFA3, VEGFA, DEFB1, ABCG2, CAV1, COL4A1, RPL39L, MTUS1, HOXB7, ATM, MCAM, SKP2, PDPN, NPM1, NES, KRT20,
ITGB3, AR, ESR1, PGR, COL4A5, SNAI1, BRCA2, BSG, BRCA1, TPX2, PROM1, ENG, HMMR, MKI67, SP1, MYB, DEFA1

Gene list: Malignant cylindroma
